# HUNK-AS1

Organism: Homo sapiens
Source: Enrichr library lncHUB lncRNA Co-Expression
Set type: genes whose expression correlates most with the named gene across public RNA-seq samples
Resource: https://amp.pharm.mssm.edu/lnchub/

Genes (100):
- ZNF761 (zinc finger protein 761)
- EPN3 (epsin 3)
- SYNE4 (spectrin repeat containing nuclear envelope family member 4)
- NKX3-1 (NK3 homeobox 1)
- TMSB15A (thymosin beta 15A)
- CCDC125 (coiled-coil domain containing 125)
- STEAP2 (STEAP2 metalloreductase)
- SPINK8 (serine peptidase inhibitor Kazal type 8 (putative))
- TMEM210 (transmembrane protein 210)
- AR (androgen receptor)
- CPNE4 (copine 4)
- ZNF613 (zinc finger protein 613)
- CAB39L (calcium binding protein 39 like)
- GLO1 (glyoxalase I)
- SEC16A (SEC16 homolog A, endoplasmic reticulum export factor)
- FOXA1 (forkhead box A1)
- ELAPOR1 (endosome-lysosome associated apoptosis and autophagy regulator 1)
- TMEM254 (transmembrane protein 254)
- CCDC160 (coiled-coil domain containing 160)
- VPS37C (VPS37C subunit of ESCRT-I)
- GRHL2 (grainyhead like transcription factor 2)
- H4C8 (H4 clustered histone 8)
- ARFGAP3 (ARF GTPase activating protein 3)
- SERP1 (stress associated endoplasmic reticulum protein 1)
- KRTAP21-3 (keratin associated protein 21-3)
- DTNB (dystrobrevin beta)
- GALNT7 (polypeptide N-acetylgalactosaminyltransferase 7)
- TMEM87A (transmembrane protein 87A)
- TRPM4 (transient receptor potential cation channel subfamily M member 4)
- PDE9A (phosphodiesterase 9A)
- GK5 (glycerol kinase 5)
- ACACA (acetyl-CoA carboxylase alpha)
- STX19 (syntaxin 19)
- PHF12 (PHD finger protein 12)
- ZNF615 (zinc finger protein 615)
- TESK2 (testis associated actin remodelling kinase 2)
- ZNF350 (zinc finger protein 350)
- PLA2G2A (phospholipase A2 group IIA)
- H2BC21 (H2B clustered histone 21)
- HOXB13 (homeobox B13)
- SPDEF (SAM pointed domain containing ETS transcription factor)
- ATP6V1G1 (ATPase H+ transporting V1 subunit G1)
- CREB3L4 (cAMP responsive element binding protein 3 like 4)
- MIA3 (MIA SH3 domain ER export factor 3)
- TRPV6 (transient receptor potential cation channel subfamily V member 6)
- PHOSPHO2 (phosphatase, orphan 2)
- COPG1 (coat protein complex I subunit gamma 1)
- STEAP1 (STEAP family member 1)
- ZP2 (zona pellucida glycoprotein 2)
- SH3RF1 (SH3 domain containing ring finger 1)
- HDLBP (high density lipoprotein binding protein)
- NVL (nuclear VCP like)
- TMEM268 (transmembrane protein 268)
- SLC44A4 (solute carrier family 44 member 4)
- ZBTB42 (zinc finger and BTB domain containing 42)
- FAM221B (family with sequence similarity 221 member B)
- ERGIC1 (endoplasmic reticulum-golgi intermediate compartment 1)
- ATP2C1 (ATPase secretory pathway Ca2+ transporting 1)
- TDRD1 (tudor domain containing 1)
- TC2N (tandem C2 domains, nuclear)
- PPM1H (protein phosphatase, Mg2+/Mn2+ dependent 1H)
- HOMER2 (homer scaffold protein 2)
- C9orf152 (chromosome 9 open reading frame 152)
- NUMA1 (nuclear mitotic apparatus protein 1)
- RERE (arginine-glutamic acid dipeptide repeats)
- ARHGEF38 (Rho guanine nucleotide exchange factor 38)
- FAAH (fatty acid amide hydrolase)
- RAB3B (RAB3B, member RAS oncogene family)
- SIM2 (SIM bHLH transcription factor 2)
- HLCS (holocarboxylase synthetase)
- GLYATL2 (glycine-N-acyltransferase like 2)
- PRAC1 (PRAC1 small nuclear protein)
- RWDD2A (RWD domain containing 2A)
- DOP1B (DOP1 leucine zipper like protein B)
- PEX10 (peroxisomal biogenesis factor 10)
- ARFIP2 (ARF interacting protein 2)
- CRACR2B (calcium release activated channel regulator 2B)
- ZNF649 (zinc finger protein 649)
- HID1 (HID1 domain containing)
- ARSH (arylsulfatase family member H)
- PDXDC1 (pyridoxal dependent decarboxylase domain containing 1)
- TXNDC16 (thioredoxin domain containing 16)
- PRAC2 (PRAC2 small nuclear protein)
- OAZ3 (ornithine decarboxylase antizyme 3)
- CANT1 (calcium activated nucleotidase 1)
- TIGD6 (tigger transposable element derived 6)
- NWD1 (NACHT and WD repeat domain containing 1)
- SLC37A1 (solute carrier family 37 member 1)
- PGM3 (phosphoglucomutase 3)
- PPP3CA (protein phosphatase 3 catalytic subunit alpha)
- RAB3D (RAB3D, member RAS oncogene family)
- FOLH1 (folate hydrolase 1)
- ARFGEF3 (ARFGEF family member 3)
- JPT2 (Jupiter microtubule associated homolog 2)
- NAALADL2 (N-acetylated alpha-linked acidic dipeptidase like 2)
- CRAT (carnitine O-acetyltransferase)
- KLK3 (kallikrein related peptidase 3)
- REXO2 (RNA exonuclease 2)
- ERG (ETS transcription factor ERG)
- PIK3R3 (phosphoinositide-3-kinase regulatory subunit 3)
